GO term: one-carbon compound transport
Species: Arabidopsis thaliana
Database: Gene Ontology annotations
Description: The directed movement of one-carbon compounds into, out of or within a cell, or between cells, by means of some agent such as a transporter or pore.
Identifier: GO:0019755
Synonyms: one carbon compound transport
Parent terms: is a transport
Child terms with annotated genes: carbon dioxide transport (1); urea transport (5); methylammonium transport (3)
Aspect: biological process
Evidence codes: IEA electronic annotation

Genes annotated directly (1):
- DELTA-TIP (delta tonoplast integral protein): involved in, IEA

Further genes annotated to more specific terms (8):
- TIP2;3 (tonoplast intrinsic protein 2;3)
- TIP5;1 (tonoplast intrinsic protein 5;1)
- TIP1;3 (tonoplast intrinsic protein 1;3)
- AMT1;2 (ammonium transporter 1;2)
- NIP6;1 (NOD26-like intrinsic protein 6;1)
- DUR3 (urea-proton symporter DEGRADATION OF UREA 3 (DUR3))
- GAMMA-TIP (gamma tonoplast intrinsic protein)
- PIP1B (plasma membrane intrinsic protein 1B)
